# organelle disassembly

Organism: Homo sapiens
Source: miEAA, miRPathDB GO Biological process mature

microRNAs (10):
- hsa-miR-128-3p
- hsa-miR-185-5p
- hsa-miR-223-3p
- hsa-miR-203a-3p
- hsa-miR-935
- hsa-miR-877-5p
- hsa-miR-221-3p
- hsa-miR-34a-5p
- hsa-miR-17-5p
- hsa-miR-6783-5p
